# Vatalanib

Organism: Homo sapiens
Source: DSigDB
Evidence: PubChem bioassay activity

Targets (8):
- AHR (aryl hydrocarbon receptor): Potency 1.496 uM; AhR Potency (uM) 2.66032 uM; Potency 0.8413 uM; AhR Potency (uM) 1.38548 uM
- AR (androgen receptor): Potency 23.9145 uM; AR Potency (uM) 32.2305 uM
- CYP19A1 (cytochrome P450 family 19 subfamily A member 1): Potency 5.308 uM; Potency 13.3332 uM
- ESR1 (estrogen receptor 1): Potency 21.1317 uM; ER Potency (uM) 25.6016 uM; Potency 26.8325 uM; Ratio Potency (uM) 26.8325 uM
- FLT1 (fms related receptor tyrosine kinase 1): 9.6 uM
- KIT (KIT proto-oncogene, receptor tyrosine kinase): 5.1 uM
- NFE2L2 (NFE2 like bZIP transcription factor 2): Ratio Potency (uM) 19.5689 uM; Potency 21.13 uM
- PPARG (peroxisome proliferator activated receptor gamma)
